sperm end piece
Macaca mulatta, Gene Ontology annotations

The short tip of the sperm flagellum, adjacent to the sperm principal piece and furthest from the sperm head, which contains only the axoneme surrounded by the plasma membrane.

Identifier: GO:0097229
Parent terms: is a cellular anatomical structure; part of sperm flagellum
Aspect: cellular component
Evidence codes: IEA electronic annotation

Genes annotated directly: located in, IEA (24):
- DNALI1 (dynein axonemal light intermediate chain 1)
- CCDC34 (coiled-coil domain containing 34)
- DNAJB13 (DnaJ heat shock protein family (Hsp40) member B13)
- TUBB (tubulin beta class I)
- PSMA6 (proteasome 20S subunit alpha 6)
- TUBB4A (tubulin beta 4A class IVa)
- AKAP4 (A-kinase anchoring protein 4)
- MNS1 (meiosis specific nuclear structural 1)
- DCDC2C (doublecortin domain containing 2C)
- TEKT3 (tektin 3)
- SPAG6 (sperm associated antigen 6)
- TUBB2B
- PACRG (parkin coregulated)
- SAXO1 (stabilizer of axonemal microtubules 1)
- DRC4 (dynein regulatory complex subunit 4)
- FSIP2 (fibrous sheath interacting protein 2)
- TUBB1 (tubulin beta 1 class VI)
- DNAH9 (dynein axonemal heavy chain 9)
- UNC119B (unc-119 lipid binding chaperone B)
- DNAH2 (dynein axonemal heavy chain 2)
- CFAP45 (cilia and flagella associated protein 45)
- TUBB3 (tubulin beta 3 class III)
- CATSPERE (catsper channel auxiliary subunit epsilon)
- SPACA9 (sperm acrosome associated 9)
